Gene set: cellular response to hypoxia
Species: Homo sapiens
Database: Harmonizome dataset GO Biological Process Annotations 2023
Description: Any process that results in a change in state or activity of a cell (in terms of movement, secretion, enzyme production, gene expression, etc.) as a result of a stimulus indicating lowered oxygen tension. Hypoxia, defined as a decline in O2 levels below normoxic levels of 20.8 - 20.95%, results in metabolic adaptation at both the cellular and organismal level. (Gene Ontology, GO_0071456)
Link: http://amigo.geneontology.org/amigo/term/GO_0071456
Set type: biological process
Association: gene-biological process associations from curated gene annotations
Measurement: association by literature curation

Genes (73):
BMP7, HP1BP3, CPEB2, VEGFA, SFRP1, NDNF, HIF1A, RORA, SIRT2, TP53, MGARP, PINK1, MDM2, ZFP36L1, EGLN1, TGFB1, SIRT1, ANGPT4, ADO, MYC, BNIP3, NOP53, ADAM8, RPTOR, PPARG,
HIPK2, HYOU1, PMAIP1, GATA6, MT3, NDRG1, MLST8, P4HB, TWIST1, SUV39H2, CPEB1, HILPDA, FMN2, FABP1, STOX1, TIGAR, NOTCH1, KCND2, VHL, PTGS2, LMNA, UBQLN1, EGLN2, FAM162A, STUB1,
OPRD1, AK4, NKX3-1, PTGIS, BAD, TERT, PLK3, RGCC, AQP1, TBL2, NPEPPS, MTOR, PGK1, ACAA2, MDM4, HMOX1, EGLN3, SCN2A, BNIP3L, AQP3, SUV39H1, SLC8A3, EPAS1
